GO0008654 phospholipid biosynthetic process
Homo sapiens, miEAA, miRWalk GO mature

microRNAs (35):
hsa-let-7b-5p, hsa-miR-1-3p, hsa-miR-100-5p, hsa-miR-122-5p, hsa-miR-1226-3p, hsa-miR-132-3p, hsa-miR-145-5p, hsa-miR-148b-3p, hsa-miR-149-5p, hsa-miR-155-5p, hsa-miR-15b-5p, hsa-miR-16-5p, hsa-miR-186-5p, hsa-miR-18a-3p, hsa-miR-192-5p, hsa-miR-193b-3p, hsa-miR-197-3p, hsa-miR-21-5p, hsa-miR-215-5p, hsa-miR-218-5p, hsa-miR-222-3p, hsa-miR-24-3p, hsa-miR-26b-5p, hsa-miR-30c-5p, hsa-miR-320a-3p,
hsa-miR-335-5p, hsa-miR-340-5p, hsa-miR-375-3p, hsa-miR-484, hsa-miR-615-3p, hsa-miR-744-5p, hsa-miR-769-3p, hsa-miR-877-3p, hsa-miR-9-5p, hsa-miR-92a-3p
